# protein K11-linked deubiquitination

Organism: Mus musculus
Source: Gene Ontology annotations
Aspect: biological process
Evidence codes: IEA electronic annotation; ISO sequence orthology; ISS sequence or structural similarity

A protein deubiquitination process in which a K11-linked ubiquitin chain, i.e. a polymer of ubiquitin formed by linkages between lysine residues at position 11 of the ubiquitin monomers, is removed from a protein.

Genes annotated directly (5):
- Otud3 (OTU domain containing 3): acts upstream of or within, ISO PMID:26280536 | involved in, ISS; IEA; ISO
- Otub2 (OTU domain, ubiquitin aldehyde binding 2): involved in, ISS; ISO
- Usp37 (ubiquitin specific peptidase 37): involved in, ISS; ISO
- Otud4 (OTU domain containing 4): involved in, IEA; ISO
- Vcpip1 (valosin containing protein (p97)/p47 complex interacting protein 1): involved in, ISS; ISO

Genes annotated directly: involved in, ISS; IEA; ISO (6):
- Tnfaip3 (tumor necrosis factor, alpha-induced protein 3)
- Yod1 (YOD1 deubiquitinase)
- Otud7b (OTU domain containing 7B)
- Otud7a (OTU domain containing 7A)
- Otud6a (OTU domain containing 6A)
- Usp30 (ubiquitin specific peptidase 30)

Identifier: GO:0035871
Synonyms: protein K11-linked deubiquitinylation; protein K11-linked deubiquitylation
Parent terms: is a protein deubiquitination
